mmu-miR-451a
Mus musculus, Enrichr library miRTarBase 2017

Set type: experimentally supported targets of a microRNA
Resource: http://mirtarbase.mbc.nctu.edu.tw/

Genes (49):
Xiap, Limch1, Ankrd46, Tenm2, Trpc3, Scn8a, Rnf103, Ankrd17, Setd5, Nucks1, Arnt2, Gnai3, Snrk, Avl9, C5ORF51, Gdap1, Ik, Sptssa, Irf8, Clstn1, Grin3a, Ywhaz, Gm2a, Mif, Thrsp,
Shank2, Thbd, Syp, Sidt2, Hey1, POM121C, Tasor, Lonrf2, Lsm14a, Akt3, Nsmaf, Klhl5, Prkaa1, Abhd17b, Ints10, Myc, Megf9, ZNF644, Vezt, Atf2, Ppm1l, Cab39, Trim33, Ddx19b
